Organism: Xenopus laevis
Source: Gene Ontology annotations
Aspect: molecular function
Evidence codes: IEA electronic annotation; ISS sequence or structural similarity

Genes annotated directly (2):
- nudt6.L (nudix hydrolase 6 L homeolog): enables, ISS
- flad1.L (flavin adenine dinucleotide synthetase 1 L homeolog): enables, IEA

GO term: NADH pyrophosphatase activity
Catalysis of the reaction: NADH + H2O = AMP + NMNH + 2 H+.
Identifier: GO:0035529
Synonyms: NADH diphosphatase activity; NADH pyrophosphohydrolase activity
Parent terms: is a dinucleotide phosphatase activity
